# negative regulation of dendritic cell antigen processing and presentation

Organism: Sus scrofa
Source: Gene Ontology annotations
Aspect: biological process
Evidence codes: IEA electronic annotation

Any process that stops, prevents, or reduces the frequency, rate, or extent of dendritic cell antigen processing and presentation.

Genes annotated directly (1):
- THBS1 (thrombospondin 1): involved in, IEA

Identifier: GO:0002605
Synonyms: down regulation of dendritic cell antigen processing and presentation; down-regulation of dendritic cell antigen processing and presentation; downregulation of dendritic cell antigen processing and presentation
Parent terms: is a negative regulation of antigen processing and presentation; is a regulation of dendritic cell antigen processing and presentation
Regulates: negatively regulates dendritic cell antigen processing and presentation
